# HACL1

Organism: Homo sapiens
Source: miEAA, NPInter mature

microRNAs (2):
hsa-miR-204-3p, hsa-miR-93-3p
